GO term: lipid biosynthetic process
Species: Candidozyma auris
Database: Gene Ontology annotations
Description: The chemical reactions and pathways resulting in the formation of lipids, compounds soluble in an organic solvent but not, or sparingly, in an aqueous solvent.
Identifier: GO:0008610
Synonyms: lipid anabolism; lipid biosynthesis; lipid formation; lipid synthesis; lipogenesis
Parent terms: is a lipid metabolic process; is a biosynthetic process
Child terms with annotated genes: fatty acid biosynthetic process (23); steroid biosynthetic process (10); isoprenoid biosynthetic process (16); phospholipid biosynthetic process (42); glycolipid biosynthetic process (18); sphingolipid biosynthetic process (4); glycerolipid biosynthetic process (27)
Aspect: biological process
Evidence codes: IEA electronic annotation

Genes annotated directly: acts upstream of or within, IEA (7):
B9J08_001759, B9J08_002536, B9J08_004587, B9J08_005230, CJI97_002992, CJI97_004865, ERG25

Further genes annotated to more specific terms (91):
- B9J08_002762
- B9J08_005007
- CJI97_001207
- B9J08_001847
- CJI97_003299
- CJI97_001182
- CJI97_000738
- CJI97_005404
- CJI97_001925
- B9J08_000920
- CJI97_001038
- B9J08_004004
- B9J08_005527
- HMG1 (hydroxymethylglutaryl-CoA reductase (NADPH) HMG1)
- CJI97_003698
- ERG6 (sterol 24-C-methyltransferase)
- CJI97_005306
- CJI97_002817
- CJI97_004952
- B9J08_005224
- B9J08_003026
- CJI97_005608
- CJI97_000624
- CJI97_003978
- CJI97_002506
- B9J08_003111
- B9J08_002101
- B9J08_003625
- B9J08_001553
- CJI97_000697
- B9J08_001039
- ERG3 (C-5 sterol desaturase)
- B9J08_001821
- B9J08_002264
- CJI97_002081
- ERG12 (mevalonate kinase)
- CJI97_004063
- B9J08_002308
- CJI97_000938
- B9J08_004500
- CJI97_004139
- B9J08_000787
- B9J08_003971
- B9J08_003240
- CJI97_001183
- B9J08_001266
- CJI97_001339
- B9J08_000696
- B9J08_003885
- CJI97_005379
- CJI97_004358
- CJI97_001309
- B9J08_003765
- CJI97_001193
- CJI97_002420
- B9J08_000261
- B9J08_001018
- B9J08_001036
- CJI97_001757
- CJI97_001964
- B9J08_004295
- CJI97_003315
- CJI97_001807
- CJI97_004291
- CJI97_002482
- B9J08_002798
- B9J08_005295
- ERG4 (delta(24(24(1)))-sterol reductase)
- CJI97_000367
- CJI97_005423
- CJI97_003811
- CJI97_003441
- CJI97_002109
- CJI97_001056
- B9J08_001798
- CJI97_004393
- B9J08_001421
- CJI97_003197
- CJI97_005027
- B9J08_001422
- B9J08_002420
- B9J08_003959
- CJI97_005116
- CJI97_002459
- CJI97_000894
- CJI97_005606
- CJI97_001340
- CJI97_000788
- B9J08_001267
- B9J08_000474
- B9J08_001296
